WAY-601315
Homo sapiens, Probes & Drugs

Targets (4):
- ALDH1A1 (aldehyde dehydrogenase 1 family member A1): biochemical pActivity 5.35
- KDM4E (lysine demethylase 4E): biochemical pActivity 5.1
- MAPK1 (mitogen-activated protein kinase 1): biochemical pActivity 4.85
- MAPT (microtubule associated protein tau): biochemical pActivity 4.88
